Organism: Caenorhabditis elegans
Source: WormEnrichr library GO Biological Process 2018
Set type: genes annotated to a Gene Ontology biological process

Genes (15):
abi-1, ced-1, ced-10, ced-12, ced-2, ced-5, ced-6, ced-7, gsk-3, jph-1, mom-5, nrf-5, pat-2, stim-1, vps-34

Set: positive regulation of engulfment of apoptotic cell (GO:1901076)
